GO term: xanthine catabolic process
Species: Canis lupus familiaris
Database: Gene Ontology annotations
Description: The chemical reactions and pathways resulting in the breakdown of xanthine, 2,6-dihydroxypurine, a purine formed in the metabolic breakdown of guanine but not present in nucleic acids.
Identifier: GO:0009115
Synonyms: xanthine breakdown; xanthine catabolism; xanthine degradation
Parent terms: is a purine nucleobase catabolic process; is a xanthine metabolic process
Aspect: biological process
Evidence codes: IBA biological aspect of ancestor; IEA electronic annotation

Genes annotated directly (2):
- URAD (ureidoimidazoline (2-oxo-4-hydroxy-4-carboxy-5-) decarboxylase): involved in, IEA
- XDH (xanthine dehydrogenase): involved in, IBA; IEA
